Organism: Homo sapiens
Source: MSigDB 2026.2.Hs, GO biological process

Members (156):
NEDD4L, EDN1, SDCBP, H3-5, MIR19A, MIR19B1, ZNF639, CDC42, CDKL5, IL9, HPN, YAP1, ITSN2, CYBA, IGF1, SYT2, PABIR1, DISC1, TRPV2, PUM2, ADAM10, SYT4, SMAD7, SFN, RNF157,
PAFAH1B1, VEGFA, SPHK1, TRPC5, MAPT, EXOSC2, BDNF, ADNP, S100A8, SYT17, TGFBR1, NRG1, LGI1, TEAD1, PRKN, TWF2, ACSL4, SEMA5A, AKAP6, H3-3B, SMURF1, IGFBP1, UCN, SLC44A4, MAP1B,
CPNE6, DSCAM, CRK, VIM, CPNE9, NRP1, NTN1, EXOSC9, ERBB2, S100A9, PLAA, SYT1, LINC01134, ZFYVE27, KLHL22, CIB1, MIR208A, MTOR, MLST8, UNC13A, RUFY3, DDX49, SLC9A1, CDH2, CXCL16,
HEMK2, MACF1, ISLR, PSMD10, EIF4G2, NCBP1, SEMA4D, GOLGA4, RIMS1, AKT1, RPS6KA3, TAF9B, MMP14, SFRP2, HBEGF, BRAT1, MAP3K13, BCL11A, CACNG7, JUP, ARMC12, DNPH1, HYAL1, GDI1, MIR199A1,
PRSS2, MAP2K5, MTPN, EIF4G1, CSNK2A3, CPNE8, INO80, POU4F2, SLC23A2, CEP43, PRR5, RPTOR, DERL2, ANAPC2, MFSD2A, AVPR1A, ISLR2, DDX3X, INS, MEGF8, IL2, RICTOR, HDGFL2, EFNA5, EGFR,
SHTN1, SYT3, CPNE5, CSNK2A1, BMPR2, CD38, CXCL12, EXTL3, RPS6KA1, MUL1, TRIM32, SFRP1, H3-3A, CDKN2AIP, TGFB2, CFL1, LIMK1, RIMS2, SLC25A33, BCL2, SUPV3L1, EXOSC4, MAPKAP1, ADCY10, ADAM17,
RASAL1, KRT17, SEMA7A, AVP, L1CAM, PAK1

Gene set: GOBP_POSITIVE_REGULATION_OF_CELL_GROWTH
positive regulation of cell growth
Exact source: GO:0030307
